GO term: histone deacetylase activity
Species: Candidozyma auris
Database: Gene Ontology annotations
Description: Removal of an acetyl group from a lysine residue in a histone.
Identifier: GO:0004407
Synonyms: histone deacetylase activity (NAD-independent)
Parent terms: is a protein lysine deacetylase activity; is a histone modifying activity
Child terms with annotated genes: histone deacetylase activity, NAD-dependent (2); histone H3K deacetylase activity (3); histone H4K deacetylase activity (2); histone deacetylase activity, hydrolytic mechanism (3)
Aspect: molecular function
Evidence codes: IEA electronic annotation

Genes annotated directly: enables, IEA (5):
B9J08_002850, B9J08_002917, CJI97_001655, CJI97_002906, CJI97_004705

Further genes annotated to more specific terms (3):
- B9J08_000752
- B9J08_004747
- CJI97_002991
